Organism: Schizosaccharomyces pombe
Source: PomBase single-locus phenotype annotations

Genes whose perturbation gives this phenotype (1):
- egt1 (ergothioneine biosynthesis protein Egt1): egt1delta (deletion, Substance quantification) PMID:24828577

Phenotype: L-selenoneine absent from cell
A cell phenotype in which the amount of L-selenoneine measured in a cell is too low to detect.
Identifier: FYPO:0003515
Parent terms: is a substance absent from cell
